46, XY female
Homo sapiens, Enrichr library DisGeNET

Set type: genes associated with a disease
Resource: https://www.disgenet.org

Genes (20):
AR CD99 DMRT1 DMRT2 FGF9 GADD45G HSD17B3 MPZ NR0B1 PMP22 PRKX PRKY SOX9 SRD5A2 SRY SSRP1 STAR UBL4A WNT4 ZFY
